Organism: Homo sapiens
Source: Harmonizome dataset GO Biological Process Annotations
Set type: biological process
Association: gene-biological process associations from curated gene annotations
Measurement: association by literature curation

Genes (26):
- DBH (dopamine beta-hydroxylase)
- TRDMT1 (tRNA aspartic acid methyltransferase 1)
- SOD1 (superoxide dismutase 1)
- DRD4 (dopamine receptor D4)
- PDE1B (phosphodiesterase 1B)
- DPYSL2 (dihydropyrimidinase like 2)
- DRD1 (dopamine receptor D1)
- EGR1 (early growth response 1)
- NR4A2 (nuclear receptor subfamily 4 group A member 2)
- HPRT1 (hypoxanthine phosphoribosyltransferase 1)
- PPP1R1B (protein phosphatase 1 regulatory inhibitor subunit 1B)
- TH (tyrosine hydroxylase)
- GRIN2A (glutamate ionotropic receptor NMDA type subunit 2A)
- GRIN1 (glutamate ionotropic receptor NMDA type subunit 1)
- GNAL (G protein subunit alpha L)
- OXTR (oxytocin receptor)
- DRD2 (dopamine receptor D2)
- DCC (DCC netrin 1 receptor)
- ICAM1 (intercellular adhesion molecule 1)
- DRD3 (dopamine receptor D3)
- ADRA1B (adrenoceptor alpha 1B)
- SLC18A2 (solute carrier family 18 member A2)
- PPP3CA (protein phosphatase 3 catalytic subunit alpha)
- CNR2 (cannabinoid receptor 2)
- OXT (oxytocin/neurophysin I prepropeptide)
- DRD5 (dopamine receptor D5)

Gene list: response to amphetamine
Any process that results in a change in state or activity of a cell or an organism (in terms of movement, secretion, enzyme production, gene expression, etc.) as a result of an amphetamine stimulus. Amphetamines consist of a group of compounds related to alpha-methylphenethylamine. (Gene Ontology, GO_0001975)
Link: http://amigo.geneontology.org/amigo/term/GO:0001975
